microRNA set: BAZ2B
Species: Homo sapiens
Database: miEAA, NPInter precursor

microRNAs (4):
- hsa-mir-181c
- hsa-mir-181d
- hsa-mir-421
- hsa-mir-30c-1
